# ash1 (absent, small, or homeotic discs 1) (part 1 of 3)

Organism: Drosophila melanogaster
Source: TFLink, small- and large-scale evidence

Targets (8077):
0670, 1, 128up, 14-3-3epsilon, 14-3-3zeta, 140up, 18w, 18w-RA, 3, 312, 4E-T, 5PtaseI, a, a10, a6, Aasdh, Aatf, Aats-gly-RB, Aats-lys-RC, Aats-val-RA, ab, Abca3, ABCB7, ABCB7-RA, ABCB7-RB,
ABCD, Abcd3, abd-A, Abi, abitram, Abl, Abp1, abs, Ac76E, Ac78C, Ac78C-RA, Acadvl, ACAT, Acat1, Acat2, Acbp1, Acbp2, ACC, AcCoAS, Ace, Acer, Acf, achi, Ack, Ack-like,
Acn, Acox3, Acox57D-p, Acph-1, Acsf2, Acsl, Acsl-RA, ACSL1, Acsx4, Act42A, Act5C, Actbeta, Actn, Actn3, ACXD, Acyp2, Ada, Ada2a, Ada2b, Ada3, AdamTS-A, Adar, Adat1, Adck1, Adck5,
ADD1, Adf1, Adgf-A, Adgf-A2, Adh, Adhr, Adi1, AdipoR, Adk2, Adk3, adp, Adsl, Adss, Aduk, Ae2, Aef1, Afg3l2, aft, Afti, AGBE, AGBE-RA, AgmNAT, ago, AGO1, AGO2,
Agpat1, Agpat2, Agpat3, Agpat4, Agps, agt, Ahcy, AhcyL1, AhcyL2, AIF, AIMP1, AIMP2, AIMP3, ais, Ak3, Ak6, Akap200, aKap4, AkhR, akirin, Akr1B, Akt, Aladin, AlaRS, AlaRS-m,
Alas, alc, Ald1, Aldh, Aldh-III, Aldh-III-RE, Aldh-III-RI, Aldh-RA, Aldh7A1, Alg-2, Alg1, Alg10, Alg11, Alg13, Alg14, Alg2, Alg3, Alg7, Alg9, Alh, Alh-RI, Alhambra, alien, ALiX, AlkB,
Alms1a, Alp1, Alp12, Alp4, alph, alph-RE, alpha-Cat, alpha-catenin-related-RA, alpha-Catr, alpha-Est1, alpha-Est10, alpha-Est2, alpha-Est3, alpha-Est3-RA, alpha-Est4, alpha-Est7, alpha-Est8, alpha-Est9, alpha-Man-Ia, alpha-Man-Ib, alpha-Man-IIa, alpha-Man-IIb, alpha-PheRS, alpha-Spec, alpha4GT1,
alphaCOP, alphaKap4, alphaSnap, alphaTub84B, alphaTub84D, alphaTub85E, Alr, Als2, AlstR-RB, alt, Amacr, amn, amon, AMPdeam, Amph, AMPKalpha, Amun, amx, ana, ana1, ana2, ana3, Ance, Ance-5, anchor,
angel, Ank, Ankle2, Ankrd49, anne, anon-WO0118547.139, anon-WO0172774.138, anon-WO0172774.89, anox, Anp, Anp32a, Ant2, Antp, AnxB10, AnxB11, AnxB9, aop, aos, Aos1, AOX1, AOX3, ap, AP-1-2beta, AP-1gamma, AP-1mu,
AP-1sigma, AP-1sigma-RA, AP-2alpha, AP-2mu, AP-2sigma, Apc, APC10, Apc2, Apc2-RA, ApepP, aph-1, aPKC, Apl, apolpp, app, APP-BP1, Appl, Aprt, Aps, apt, apt-RB, Apt1, AQP, aqz, aralar1,
Arc1, Arc2, Arc42, Archease, Arf1, Arf4, Arf6, ArfGAP1, ArfGAP3, Arfip, Arfrp1, Argk1, Argk2, Argp, ArgRS, ArgRS-m, ari-1, ari-2, Ark-RB, Arl1, Arl2, Arl4, Arl5, Arl8, arm,
armi, Arms, Arp1, Arp10, Arp2, Arp3, Arp5, Arp53D, Arp8, Arpc1, Arpc2, Arpc3A, Arpc3B, Arpc4, Arpc5, arr, Ars2, Art1, Art3, Art4, Art7, Art8, Arts, aru, aru-RA,
Arv1, arx, Asap, Asator, Asciz, asf1, ash1, ash2, Ask1, asl, AsnRS, AsnRS-m, AsnS, asp, Asph, ASPP, AspRS, AspRS-m, asrij, ast, AstA-R1, AstC, asun, Asx, Atac1,
Atac2, Atac3, ATbp, Ate1, Atet, Atf-2, Atf6, Atg1, Atg12, Atg13, Atg14, Atg16, Atg17, Atg18a, Atg18b, Atg2, Atg3, Atg4a, Atg4b, Atg5, Atg6, Atg7, Atg8a, Atg9, ath,
atl, atms, atos, Atox1, ATP6AP2, ATP7, ATP8A, ATP8B, Atpalpha, ATPCL, ATPsynB, ATPsynbeta, ATPsynC, ATPsynCF6, ATPsynD, ATPsyndelta, ATPsynE, ATPsynF, ATPsynG, ATPsyngamma, ATPsynO, Atu, Atx2, Atxn7, aub,
aurA, aurB, aus, aux, ave, Aven, awd, axed, Axn, axo, Axs, Axs-RB, Axud1, az2, B-H1, B-H2, B4, B52, bab2, babo, Bacc, baf, bai, Baldspot, ball,
bam, Bap111, Bap170, Bap55, Bap60, barc, bark, barr, baz, bbc, bbc-RB, bbg, bbg-RC, BBIP1, BBS1, BBS1-RA, bbx, bc10, BCAS2, Bcat, bcd, BcDNA, BcDNA.GH02340, BcDNA.GH02439, BcDNA.GH02712,
BcDNA.GH03108, BcDNA.GH04637, BcDNA.GH05095, BcDNA.GH06032, BcDNA.GH06193, BcDNA.GH06717, BcDNA.GH07466, BcDNA.GH07921, BcDNA.GH08385, BcDNA.GH08789, BcDNA.GH09358, BcDNA.LD22679, BcDNA.LD23371, BcDNA.LD34475, BcDNA:AT03227, BcDNA:LD21794, bchs, BckdhA, BckdhB, BCL7-like, bcn92, Bcs1, Bdbt, bdg, Bdp1,
bdwf, BEAF-32, BEAF-32-RA, beag, beat-Ia, beat-Ia-RA, beat-Ib, beat-Ib-RA, beat-IIb, beat-IIb-RA, beat-IIIc, beg, bel, Bem46, ben, bero, Best1, Bet1, Bet3, Bet5, beta'COP, beta-Man, beta-PheRS, beta-Spec, beta3GalTII,
beta4GalNAcTA, beta4GalNAcTB, beta4GalT7, betaCOP, betaggt-I, betaGlu, betaTub56D, betaTub60D, betaTub97EF, BG:DS00941.11, Bgb, bgcn, BHD, Bhmt, bi, BI-1, bic, BicD, Bicra, bif, BigH1, bigmax, Bin1, bin3, bip1,
bip2-RA, Bka, bl-RB, blanks, Blm, Blos1, Blos2, Blos3, Blos4, blot, blot-RB, blot-RC, blow, blow-RA, blow-RB, blp, blw, Bmcp, bmm, BNIP3, bnl, boca, bocks, BOD1, Boh2,
boi, boi-RD, bol, BomS1, bon, bonsai, Boot, bor, bora, BORCS5, BORCS6, BORCS7, borr, botv, bowl, BoYb, br, Br140, brat, Brca2, Brd7-9, Brd8, Bre1, Brf, brk,
brm, Brms1, brn, Bro, Brr2, bru-2-RE, bru2, Bruce, Bruce-RA, brun, brv3, BRWD3, bs, bsd, bsf, Bsg, bsk, BTBD9, BtbVII, btd, BthD, Btk, btn, btn-RA, Btnd,
btz, btz-RB, Bub1, Bub3, BubR1, Buffy, bug, Bug22, BuGZ, Bulli, bun, bur, bur-RA, bves, bwa, Bx, Bx42, by, bys, c, c(2)M, c(3)G, c11.1, c12.1, c12.2,
C15, C1GalTA, C3G, ca, Ca-alpha1T, CaBP1, cac, cact, cactin, cad, Cad86C, Cad87A, Cadps, Caf1-105, Caf1-105-RA, Caf1-180, Caf1-180-RB, Caf1-55, cag, CAH2, CAH3, CAH7, CAHbeta, cal1, CalpA,
CalpB, Calr, Cals, caly, Cam, CaMKI, CaMKII, Camp, Camta, cana, CanA-14F, CanB2, Cand1, CAP, Cap-D2, Cap-D3, Cap-D3-RA, Cap-G, Cap-H2, Cap-H2-RB, Cap-RA, Caper, Capr, caps, capt,
capu, car, CASK, casp, casp-RB, cass, Cat, CatB, cathD, Catsup, caup, cav, caz, cbc, Cbl, Cbp20, Cbp80, Golgin97, cbt, Ccdc114, CCDC53, Ccdc56, Ccdc58, Ccdc85, CCHa1-R,
CCHa2, Cchl, CCKLR-17D3, Ccm3, Ccs, CCS-RA, CCS-RB, CCT1, CCT2, CCT3, CCT4, CCT5, Cct5-RB, CCT6, CCT7, CCT8, Ccz1, CD98hc, Cda5, CDase, Cdc14, Cdc16, cdc16-RA, Cdc27, Cdc2rk,
cdc2rk-RA, Cdc37, Cdc42, Cdc45, Cdc5, Cdc50, Cdc6, Cdc7, Cdep, CdGAPr, cdi, cdi-RA, cDIP, Cdk1, Cdk12, Cdk2, CDK2AP1, Cdk4, Cdk5, Cdk5alpha, Cdk7, Cdk8, Cdk9, cdm, Cds,
CecA1, CecA2, CecB, CecC, Ced-12, ced-6, Cen, CenB1A, cenB1A-RB, CenG1A, Cenp-C, Cep135, Cep164, Cep89, Cep97, cer, Cerk, cert, cerv, Cf2, Cfp1, Cftr, cg, cg-RF, CG10011,
CG10026, CG10053, CG10057, CG10068, CG10077, CG10089, CG10098, CG10126, CG10137, CG10139, CG10147, CG10151, CG10151-RD, CG10165, CG10171, CG10177, CG10185, CG10186-RA, CG10194, CG10195, CG10209, CG10220, CG10222, CG10232, CG1024,
CG10249-RJ, CG10254, CG10257, CG10260-RB, CG10265-RB, CG10274, CG10283, CG10283-RB, CG10284, CG10286, CG10321, CG10324, CG10332, CG10333, CG10338, CG10340, CG10343, CG10344, CG10344-RA, CG10347, CG10348, CG10353, CG10353-RD, CG10355, CG10365,
CG10366, CG10373-RA, CG10375, CG10376, CG10383, CG10395, CG10405, CG10413, CG10418, CG10431, CG10431-RA, CG10433, CG10435, CG10438, CG10444, CG10445, CG10462, CG10465, CG10466, CG10467, CG10467-RA, CG10470, CG10492, CG10494, CG10509,
CG10512, CG10512-RA, CG10516, CG10517, CG10527, CG10543, CG10543-RC, CG10555, CG10561, CG10565, CG10576, CG10581, CG10584, CG10600, CG10602, CG10621, CG10631, CG10638, CG10646, CG10669, CG10731, CG10731-RA, CG10737, CG10738, CG10738-RA,
CG1074, CG10747, CG10764, CG1077, CG10802, CG10803, CG10804, CG10809, CG10824-RA, CG10834, CG10853, CG10854, CG10859, CG10863, CG10866, CG10874, CG10874-RB, CG10898, CG10903, CG10904, CG10907, CG10914, CG10916, CG1092, CG10927,
CG10931, CG10947, CG10948, CG10948-RB, CG10949, CG10959, CG10962, CG10973, CG10979, CG10982, CG10984, CG10984-RB, CG10999-RB, CG11008-RA, CG1103, CG11030, CG11035, CG11044, CG11049-RE, CG1105, CG11050, CG11052, CG11071-RA, CG11076, CG11089,
CG11095, CG11109, CG11110, CG11122, CG11123, CG11125, CG11127, CG11138-RC, CG11149, CG11151, CG1116, CG11164, CG11164-RA, CG11168, CG11168-RA, CG11178, CG11180, CG11180-RA, CG11198-RA, CG11200, CG11247, CG11248, CG11257, CG11257-RA, CG11267,
CG11279, CG11279-RA, CG11307, CG11309, CG11333, CG11352-RD, CG11357, CG11360, CG11362, CG11367, CG11396, CG11398, CG11400, CG11403, CG11409, CG11413, CG11414, CG1142, CG11436, CG11444, CG11454, CG11456, CG1146, CG11474, CG11504-RA,
CG11523, CG11537, CG11537-RA, CG11555, CG11560, CG11560-RA, CG11562, CG11563, CG11570-RA, CG11586, CG11590, CG11593, CG11594, CG11597, CG11597-RA, CG11601, CG11608, CG11608-RA, CG11617, CG11638, CG11638-RA, CG11655, CG11658, CG11674, CG11679,
CG11686, CG11699, CG11714, CG1172, CG11723, CG11737, CG11756, CG11771, CG11776-RA, CG11777, CG11777-RA, CG11779, CG11779-RA, CG11779-RB, CG11788, CG11790, CG11791, CG11807, CG11808, CG11811, CG11815, CG11825, CG11828, CG11838-RB, CG11839,
CG11839-RA, CG11844-RB, CG11857, CG11858, CG11859-RA, CG11870-RC, CG11872-RA, CG11873-RA, CG11882, CG11883, CG11885, CG11902, CG11906, CG11920, CG11927, CG11935, CG11961, CG11963-RB, CG11964, CG11970, CG11975, CG11980, CG11983, CG11986, CG11999,
CG12010, CG12010-RB, CG12012, CG12012-RA, CG12016, CG12024, CG12024-RB, CG12025, CG12047, CG12054, CG12065, CG12075, CG12077-RA, CG1208, CG12081, CG12091, CG12093, CG12099, CG12104, CG12106, CG12107, CG12112, CG12118, CG12121, CG12123,
CG12128, CG12128-RA, CG12129, CG12134, CG12155, CG12159, CG12159-RA, CG12170, CG12171, CG12177, CG12182, CG12194, CG12204, CG12211, CG12213, CG12213-RB, CG12214-RB, CG12219, CG12236, CG12237, CG12241, CG12253, CG12258, CG1227, CG12279,
CG12288, CG12288-RA, CG12290, CG12299, CG12301, CG12316, CG12320, CG12320-RA, CG12321, CG12325, CG1233, CG12338-RA, CG12341, CG12343, CG1236, CG12379, CG12384, CG12391, CG12395, CG12398, CG12398-RA, CG12402, CG12499, CG12520, CG12535,
CG12541, CG12547, CG12560, CG12567, CG12567-RC, CG12567-RE, CG12576, CG12581, CG12581-RA, CG12594, CG12608, CG12617, CG12617-RA, CG12643, CG1265, CG12655, CG12659, CG12676-RA, CG12698, CG12702, CG1271, CG12713, CG12725, CG12728, CG12730,
CG12746, CG1275, CG12765-RA, CG12766, CG12768, CG12772-RA, CG12783, CG12795, CG12818, CG12848, CG12849, CG12851, CG12863, CG12863-RA, CG12868, CG12877, CG12883, CG12896, CG12909, CG12920, CG12929, CG12929-RA, CG12929-RB, CG12935, CG12942,
CG12945, CG12948, CG12950-RA, CG12974, CG12986, CG12991, CG13001, CG13002, CG13004, CG13004-RA, CG13005, CG13014, CG13016, CG13018, CG13032, CG13045, CG13066, CG13073, CG13077, CG13084, CG13084-RA, CG13085, CG13086, CG13087-RA, CG13088,
CG13088-RA, CG1309, CG13097, CG13116, CG13117, CG13123, CG13124, CG13125-RA, CG13126, CG13148, CG13151, CG13151-RA, CG1316, CG1317, CG13177, CG13185, CG13192, CG13197, CG13204, CG13216, CG13220, CG13248, CG13252, CG13284, CG13284-RB,
CG13295, CG13312, CG13312-RA, CG13315, CG13319, CG13326, CG13334, CG13339, CG13339-RA, CG13344, CG13344-RA, CG13365, CG13366-RB, CG13372, CG13373, CG13384, CG13384-RF, CG13386, CG13390, CG13390-RA, CG13392, CG13398, CG13414, CG1344, CG13484,
CG13501, CG13512, CG13515, CG13531, CG13551, CG13560, CG13560-RA, CG13575, CG13575-RA, CG13585, CG13599, CG1360, CG13603, CG13605, CG13615, CG13623, CG13625, CG13630, CG13631, CG13638, CG13654, CG13667, CG13667-RB, CG13671, CG13689,
CG13692, CG13698, CG13707, CG1371, CG13742, CG13748, CG13751, CG13760, CG13760-RB, CG13762-RB, CG13766, CG13770, CG13771, CG13775, CG13775-RA, CG13776, CG13784, CG13795, CG13800-RA, CG13806, CG13807, CG13810, CG13810-RA, CG13850, CG13868,
CG13876, CG13876-RA, CG13886, CG13887, CG13887-RB, CG13887-RC, CG13893, CG13896, CG13901, CG13907, CG13912, CG13917, CG13919, CG13949, CG13955, CG13970, CG13970-RA, CG13982, CG13994, CG14005, CG14036, CG14036-RA, CG14053, CG14053-RA, CG1407,
CG14073, CG14074, CG14079, CG14085, CG14102, CG14102-RA, CG14103, CG14104, CG14130, CG14135, CG1416, CG14174, CG14174-RA, CG1418, CG14182, CG14194, CG14196, CG14200, CG14200-RA, CG14207, CG14207-RA, CG14210, CG14220, CG14223, CG14225-RA,
CG14227, CG14229, CG14232, CG14235-RA, CG14244, CG14252, CG14253, CG14270, CG14273, CG14275, CG14292, CG14292-RA, CG14309, CG14312, CG14314, CG14322, CG14326, CG14339, CG14341, CG14352, CG14353-RA, CG14372-RB, CG1440, CG14400, CG14401,
CG14408, CG14408-RC, CG14411, CG14414, CG14434, CG14435, CG14438-RB, CG14440, CG14441, CG14442, CG14442-RA, CG14446-RA, CG14450, CG14450-RA, CG14451, CG14464, CG14478, CG14480, CG14481, CG14483, CG14502, CG14511, CG14518, CG14523-RA, CG14527-RA,
CG14543, CG14545, CG14561, CG14562, CG14605, CG14608-RC, CG14609, CG14610, CG14613, CG14629, CG1463, CG14630, CG14630-RA, CG14636, CG14641, CG14642, CG14646, CG14646-RA, CG14647, CG14650, CG14656-RA, CG14657, CG14664, CG14664-RA, CG14667,
CG14671, CG14676, CG1468, CG14688-RB, CG14693, CG14696, CG14696-RA, CG14710, CG14711, CG14712, CG14715, CG14721, CG14755-RA, CG14762, CG14762-RA, CG14764, CG14764-RA, CG14764-RB, CG14767, CG14767-RB, CG14777, CG14778, CG14778-RA, CG14786-RA, CG14795,
CG14796-RA, CG14805, CG14810, CG14814-RA, CG14817, CG14819, CG14829, CG14834, CG14855, CG14857, CG1486, CG14860, CG14864, CG14864-RA, CG14876, CG14879, CG14881, CG14882, CG14882-RA, CG14883, CG14903, CG14907, CG14907-RB, CG1492, CG14929-RA,
CG14933, CG14935-RB, CG14965, CG14966, CG14967-RA, CG14968, CG14969, CG14971, CG14982, CG14985, CG14985-RB, CG14990, CG14990-RA, CG14995, CG14995-RC, CG14995-RD, CG15011, CG15012, CG15019, CG15025, CG15073, CG15082, CG15083, CG15086, CG15096,
CG15097, CG15098, CG15107, CG15111, CG15117, CG15117-RC, CG15118, CG15120, CG15120-RA, CG15127, CG1513, CG15133, CG15141, CG15160, CG15208, CG15209, CG15211, CG15213, CG15237, CG15246, CG15267-RA, CG15279, CG1529, CG15308, CG15308-RB,
CG15317, CG1532, CG15335-RB, CG15347, CG15347-RB, CG15356, CG15356-RA, CG15362, CG15365, CG15375, CG15386, CG15387, CG15387-RA, CG15390, CG15399, CG15404, CG15404-RA, CG15407, CG15432, CG15435, CG15439, CG15443, CG15445, CG15456, CG15456-RA,
CG15460-RB, CG15460-RC, CG15465, CG15484, CG15514, CG15517, CG15523-RB, CG15525, CG15528, CG15530, CG15533, CG15533-RA, CG15535, CG15536, CG15543, CG15561, CG15599, CG15599-RA, CG15601, CG15609-RE, CG15611, CG15629, CG15643, CG15653, CG15653-RA,
CG15675, CG15695, CG15701, CG15706, CG1571, CG15715, CG15717, CG1572, CG15739, CG15740, CG15740-RB, CG15742, CG15742-RC, CG15744-RA, CG15747, CG1575, CG15760, CG15767, CG15771, CG1578, CG15780, CG15784, CG15814, CG1582, CG15820,
CG15824, CG15861, CG15877, CG15881-RA, CG15891-RA, CG15892, CG15908, CG15912, CG15916, CG15922, CG15923, CG15930, CG1602, CG1607, CG1620, CG1622, CG1628, CG1632, CG1635, CG1636, CG1637, CG1647, CG1648, CG1662, CG1663,
CG16700, CG1671, CG16711, CG16713, CG16717, CG16718-RB, CG16721, CG16734, CG16734-RA, CG16736, CG16736-RA, CG1674, CG16751, CG16753, CG16758, CG16758-RE, CG1677, CG16787, CG16804, CG16812, CG16833-RB, CG16849-RA, CG16852, CG16852-RA, CG16863,
CG16888, CG16890, CG16896, CG16903, CG16908-RA, CG16918, CG16936-RA, CG1695, CG16952, CG16953, CG16971, CG16972, CG16974, CG16974-RA, CG16985, CG16986, CG16989, CG17002, CG17019, CG1703, CG17068, CG17078, CG17090-RA, CG17109, CG17109-RA,
CG17110, CG17124, CG17127, CG17127-RA, CG17129, CG17145, CG17159, CG17163, CG17168, CG17186, CG17187, CG17207, CG17209-RC, CG17219, CG17221, CG17224, CG17230, CG17233, CG17249, CG17260, CG17261, CG17261-RA, CG17264, CG17266, CG17271,
CG17272, CG17292, CG17294, CG17321, CG17327, CG17328, CG17337-RA, CG17338, CG17343, CG17359, CG17361, CG17364, CG1737, CG17370-RC, CG1738, CG17385, CG17454-RA, CG17490, CG17493, CG17494-RB, CG1750, CG17508, CG17508-RA, CG17544, CG17562,
CG17568, CG17570, CG17574, CG17593, CG17597, CG17600, CG17612, CG17612-RA, CG17625, CG1764, CG17646, CG17646-RA, CG17648, CG17650, CG17652, CG17658, CG17660, CG17667-RB, CG17681, CG17681-RA, CG17689-RA, CG17691-RA, CG17691-RE, CG17691-RG, CG17712,
CG17721, CG17734, CG17734-RB, CG17735-RB, CG17746, CG17754, CG17754-RA, CG17768, CG17776, CG17778, CG17806, CG17807, CG17816, CG17829-RC, CG17834, CG17838-RE, CG17838-RF, CG17841, CG17855, CG17883, CG1792, CG17928, CG17977, CG17985, CG18004,
CG18004-RA, CG1801, CG18011, CG18048, CG18065-RA, CG18081, CG1809, CG18094, CG1812, CG18130, CG18135, CG18135-RA, CG18135-RC, CG18135-RD, CG18170, CG18178, CG18213, CG18213-RB, CG1824, CG18249, CG18249-RA, CG18259, CG18262, CG18273, CG18278,
CG18281, CG18324, CG18343, CG1835, CG18371-RA, CG1840, CG18418, CG18418-RA, CG18428, CG18428-RA, CG1847, CG18476, CG18528, CG18549, CG18557, CG18563, CG18586, CG18596, CG18622, CG18659, CG18659-RA, CG18731, CG18731-RA, CG18747, CG18747-RB,
CG18764, CG18766, CG18815-RA, CG18870, CG1888, CG1896, CG1902, CG1907, CG1910, CG1927, CG1941, CG1943, CG1946, CG1951, CG1965, CG1971, CG1983, CG1998, CG2003, CG2004, CG2006, CG2017, CG2021, CG2059, CG2063,
CG2065, CG2076, CG2082, CG2100, CG2116, CG2124, CG2126, CG2129, CG2147, CG2159, CG2162, CG2186, CG2201, CG2202, CG2211, CG2217, CG2218, CG2224, CG2225, CG2246, CG2247, CG2260, CG2310, CG2321, CG2493,
CG2519, CG2533, CG2540, CG2604, CG2608, CG2611, CG2617, CG2641, CG2656, CG2685, CG2694, CG2698, CG2701, CG2712, CG2747, CG2765, CG2767, CG2790, CG2794, CG2807, CG2818, CG2852, CG2875, CG2887, CG2889,
CG2906, CG2907, CG2909, CG2921, CG2924, CG2926, CG2930, CG2931, CG2938, CG2972, CG2991, CG2993, CG30001, CG30005-RA, CG30015, CG30016, CG30020, CG30022, CG30026, CG30041, CG30046-RB, CG30051-RC, CG30059, CG30065, CG30076,
CG3008, CG30086, CG3009, CG30091, CG30091-RA, CG30094-RA, CG30096, CG30099, CG30100, CG30103, CG30105, CG30108, CG30109, CG30115-RE, CG30120, CG30122, CG30122-RB, CG30156, CG30183, CG30269, CG30269-RA, CG30273-RA, CG30279, CG30289, CG3032,
CG30324, CG30338, CG30345, CG30346, CG30349, CG30357, CG3036, CG30373, CG30377, CG30377-RA, CG30379, CG3038, CG30380, CG30381-RB, CG30383, CG30387-RG, CG30389, CG30392, CG30392-RA, CG30394, CG30395, CG30395-RB, CG3040, CG30403, CG30403-RB,
CG30414-RA, CG30423, CG30423-RB, CG30427, CG30427-RC, CG30428, CG30440, CG3045, CG30466, CG30466-RA, CG30484, CG30484-RA, CG30491, CG30492, CG30492-RE, CG30503, CG3061, CG3065, CG3071, CG3085, CG3091, CG31033-RB, CG31033-RE, CG31036, CG31038,
CG31038-RC, CG3104, CG31041, CG31041-RA, CG31063, CG31064, CG31064-RE, CG31075, CG31100, CG31109, CG31111, CG31120-RB, CG31122, CG31123, CG31125, CG31126, CG31126-RA, CG31141, CG31142, CG31149-RA, CG31156, CG31169, CG31169-RB, CG31174, CG31176,
CG31188, CG31195, CG31211, CG31220-RA, CG31224, CG31232, CG31251, CG31279, CG31279-RB, CG31287, CG31287-RA, CG31337, CG31342, CG31360, CG31367-RA, CG31368, CG31372, CG31381, CG31381-RA, CG31388-RA, CG31392, CG31392-RA, CG31410-RB, CG31441, CG31493,
CG31495, CG31516, CG31522, CG31522-RD, CG31548, CG31550, CG3156, CG31601, CG31601-RA, CG31612, CG31619-RB, CG31626, CG31626-RB, CG3163, CG31635, CG31636-RA, CG31637, CG31638, CG3164, CG3165, CG31650, CG31673, CG31678, CG31688, CG31689,
CG31705, CG31710, CG31715, CG31717, CG31720-RA, CG31729, CG31735, CG31751, CG31759, CG31759-RC, CG3176, CG31763-RA, CG31778, CG31789, CG31793, CG31798, CG31800, CG31808-RC, CG31809, CG31810, CG31812-RB, CG31821, CG3184, CG31875, CG31875-RA,
CG31886, CG31898, CG31917, CG31922, CG31937, CG31937-RA, CG31955, CG31974, CG3198, CG31997, CG31998, CG31998-RA, CG31999, CG32016-RC, CG32017, CG32022, CG32024, CG32032, CG32039-RA, CG32043-RC, CG32061, CG32066, CG32069, CG32091, CG32095,
CG32099, CG32100, CG32104, CG32104-RB, CG32107, CG32107-RA, CG32108-RA, CG32109, CG32115, CG32133-RA, CG32147, CG32158-RE, CG32161, CG32163, CG32164-RA, CG32176, CG32194, CG32195, CG32195-RA, CG32196, CG32202, CG32221, CG3223, CG32243, CG32249,
CG3225, CG3226, CG32263-RA, CG32264, CG32264-RB, CG32264-RE, CG32264-RF, CG32267, CG32276, CG32278, CG32280, CG32301, CG32301-RC, CG32306-RD, CG32313, CG32316, CG32318, CG32320, CG32364-RA, CG32365, CG32369, CG32373, CG32409, CG32425, CG32428,
CG32428-RA, CG32436, CG32440, CG32448, CG32452, CG32452-RB, CG32473, CG32473-RA, CG32473-RB, CG32473-RC, CG32483, CG32512, CG32521-RA, CG3253, CG32536, CG32547, CG32549-RA, CG32554, CG32573, CG32573-RA, CG32576, CG32579, CG32625, CG32626-RD, CG32638,
CG32639, CG32640, CG32647, CG32679, CG32679-RA, CG32685-RC, CG32687, CG32695, CG32700, CG32705, CG32706, CG32708, CG32708-RA, CG32717-RA, CG32720, CG32741-RA, CG32756, CG32763-RA, CG32767, CG32767-RB, CG3277, CG32772, CG32782-RC, CG32801, CG32808,
CG32808-RA, CG32812, CG32813, CG32813-RC, CG32813-RD, CG32813-RE, CG32816, CG32832, CG32856, CG32920, CG3294, CG32955, CG32982, CG33017, CG33017-RB, CG33047, CG33056-RE, CG33062, CG33067, CG3308, CG33080, CG33082-RA, CG3309, CG33093, CG33111,
CG33116, CG33120, CG33138-RA, CG33144, CG33154, CG33155, CG33158, CG33170, CG33170-RA, CG33172, CG33177, CG33199, CG33203, CG33217, CG33226, CG33228, CG33228-RA, CG33230, CG33232-RA, CG33256-RA, CG33260-RB, CG33260-RC, CG33272, CG33298, CG33303-RA,
CG33329-RB, CG3335, CG3342, CG33453, CG33463, CG33465, CG33465-RB, CG33474, CG33474-RA, CG3348, CG33484-RA, CG33493, CG33493-RA, CG33494, CG33514, CG33515-RA, CG33523, CG33523-RD, CG33542-RA, CG33558-RA, CG3356, CG3358, CG33626, CG33632, CG33635,
CG33635-RA, CG3364, CG33679, CG33679-RA, CG3368, CG33691-RB, CG33695, CG33714-RA, CG33775, CG33786-RA, CG33791, CG33791-RB, CG33792, CG33914, CG33932, CG33941, CG33946, CG33947, CG33964, CG33969, CG33977-RA, CG33981, CG33995, CG34001, CG34001-RA,
CG34005, CG34005-RA, CG34005-RB, CG34012-RA, CG34015, CG3402, CG34021, CG34021-RA, CG34022-RA, CG34033, CG34033-RA, CG34039-RA, CG34054, CG34054-RA, CG3407, CG3408, CG34112, CG34117, CG34117-RA, CG34125, CG34125-RA, CG34126, CG34126-RB, CG34132, CG34133,
CG34136-RA, CG34140, CG34148, CG34148-RA, CG34149, CG34150, CG34159, CG34163, CG34164, CG34174, CG34179, CG3419, CG34192-RA, CG34194, CG34195, CG34198, CG34199, CG3420, CG34200, CG34203, CG34210, CG34213, CG34213-RA, CG34220, CG34228
